19893615-Table3
Homo sapiens, Harmonizome dataset GeneSigDB Published Gene Signatures

Study: PMID:19893615
Link: http://genesigdb.org/genesigdb/signaturedetail.jsp?signatureId=19893615-Table3
Set type: PubMedID
Association: gene-PubMedID associations by PubMedID of publication reporting gene signature
Measurement: association by data aggregation

Genes (175):
AAAS, ABCA3, ABCA8, ABCB1, ABCB8, ABCB9, ABCC3, ABCF2, ADAMTS2, ADAMTS9, ADIRF, AHNAK, ALCAM, ALDH1A3, ANK2, ASGR1, ATP11C, ATP6V1G2, B9D1, BAG6, BAK1, BATF, BCL2L11, BDH2, BDKRB2,
BMI1, BRD10, C1QBP, C4A, C9orf72, CABIN1, CALM1, CARD11, CASP3, CAV1, CBFA2T2, CCND1, CD33, CD38, CD55, CD79A, CD79B, CD9, CDC42SE2, CDH3, CEP97, CERCAM, CHRDL2, CHST3, CITED1,
CLDN1, CLEC7A, CLGN, CNTN6, COL18A1, CREB3L2, CXCL6, CYB5R4, DAP, DCN, DCXR, DEFB1, DHX57, DNALI1, DPP4, DYNLT2, EBF3, ECI1, ECM1, EIF1AY, EMX2, ETF1, FAM124A, FARP1, FBXO46,
GFRA3, GHITM, GNAI1, GNAS, GRB10, GSS, H4C15, HAS3, HBG1, HMCES, HSD17B6, ICOSLG, IDH3B, IFI30, IFITM3, IFNAR2, IGFBP3, ISG20, KCNQ2, KIAA0930, KLF1, KLHDC8A, KLK2, KMT2A, KRT4,
KRT85, LAPTM4A, LHFPL6, LRP8, LRRC28, MAK, MATN1, METRN, MLH3, MPND, MT1F, NBL1, NDUFC1, NIPAL3, NR2F2, NR4A1, NUMBL, OBSCN, OTULINL, PAX6, PDK4, PDLIM1, PLCG1, PLXNB2, PREB,
PRKCA, PROZ, PTTG1, QPCT, QTGAL, RAD51B, RAI14, RNF115, RPS6KA2, RRP1, SAP30BP, SCNN1A, SDHA, SEPTIN5, SERBP1, SH3RF2, SLC6A8, SLC7A7, SLPI, SNCB, SNRNP70, SPARC, SST, SSX4B, SUCLG2,
TBC1D17, TDRD10, TERF1, TESC, TH, TIE1, TM7SF3, TMEM125, TP53I11, TPM2, TSPAN1, TTC14, TTC17, UBA52, USP13, USP14, VAT1L, WDR1, ZBTB16, ZNF415, ZNF512B, ZNF76, ZNF83, ZNF862, ZSWIM7
